Organism: Bos taurus
Source: Gene Ontology annotations
Aspect: biological process
Evidence codes: ISS sequence or structural similarity

Genes annotated directly (1):
- FOXL2 (forkhead box L2): involved in, ISS

Further genes annotated to more specific terms (1):
- NPPC (natriuretic peptide C)

GO term: granulosa cell differentiation
The process in which a relatively unspecialized cell acquires the specialized features of a granulosa cell, a supporting cell for the developing female gamete in the ovary of mammals.
Identifier: GO:0060014
Parent terms: is a epithelial cell differentiation
Child terms with annotated genes: cumulus cell differentiation (1)
